sterol homeostasis
Homo sapiens, Gene Ontology annotations

Any process involved in the maintenance of an internal steady state of sterol within an organism or cell.

Identifier: GO:0055092
Parent terms: is a lipid homeostasis
Child terms with annotated genes: cholesterol homeostasis (110)
Aspect: biological process
Evidence codes: IEA electronic annotation; IMP mutant phenotype; ISS sequence or structural similarity

Genes annotated directly (4):
- ABCD1 (ATP binding cassette subfamily D member 1): involved in, ISS; IEA
- NR1H3 (nuclear receptor subfamily 1 group H member 3): involved in, ISS; IEA
- RAB18 (RAB18, member RAS oncogene family): involved in, IMP PMID:37774976
- XBP1 (X-box binding protein 1): involved in, ISS

Further genes annotated to more specific terms (108):
- ABCA1 (ATP binding cassette subfamily A member 1)
- ABCA2 (ATP binding cassette subfamily A member 2)
- ABCA5 (ATP binding cassette subfamily A member 5)
- ABCB11 (ATP binding cassette subfamily B member 11)
- ABCG1 (ATP binding cassette subfamily G member 1)
- ABCG4 (ATP binding cassette subfamily G member 4)
- ABCG5 (ATP binding cassette subfamily G member 5)
- ABCG8 (ATP binding cassette subfamily G member 8)
- ACOX1 (acyl-CoA oxidase 1)
- ACSM1 (acyl-CoA synthetase medium chain family member 1)
- ACSM3 (acyl-CoA synthetase medium chain family member 3)
- AKR1C1 (aldo-keto reductase family 1 member C1)
- ANGPTL3 (angiopoietin like 3)
- APOA1 (apolipoprotein A1)
- APOA2 (apolipoprotein A2)
- APOA4 (apolipoprotein A4)
- APOA5 (apolipoprotein A5)
- APOB (apolipoprotein B)
- APOC2 (apolipoprotein C2)
- APOC3 (apolipoprotein C3)
- APOE (apolipoprotein E)
- APOM (apolipoprotein M)
- CAV1 (caveolin 1)
- CAV3 (caveolin 3)
- CD24 (CD24 molecule)
- CES1 (carboxylesterase 1)
- CETP (cholesteryl ester transfer protein)
- CNBP (CCHC-type zinc finger nucleic acid binding protein)
- CYP39A1 (cytochrome P450 family 39 subfamily A member 1)
- CYP7A1 (cytochrome P450 family 7 subfamily A member 1)
- CYP7B1 (cytochrome P450 family 7 subfamily B member 1)
- DCTN1 (dynactin subunit 1)
- DGAT2 (diacylglycerol O-acyltransferase 2)
- DISP3 (dispatched RND transporter family member 3)
- EHD1 (EH domain containing 1)
- EPHX2 (epoxide hydrolase 2)
- FABP3 (fatty acid binding protein 3)
- FGFR4 (fibroblast growth factor receptor 4)
- FURIN (furin, paired basic amino acid cleaving enzyme)
- GPHRA (golgi pH regulator A)
- GPHRB (golgi pH regulator B)
- GPIHBP1 (glycosylphosphatidylinositol anchored high density lipoprotein binding protein 1)
- GRAMD1B (GRAM domain containing 1B)
- HDAC9 (histone deacetylase 9)
- HNF4A (hepatocyte nuclear factor 4 alpha)
- HSDL2 (hydroxysteroid dehydrogenase like 2)
- IL18 (interleukin 18)
- INSIG1 (insulin induced gene 1)
- LAMTOR1 (late endosomal/lysosomal adaptor, MAPK and MTOR activator 1)
- LCAT (lecithin-cholesterol acyltransferase)
- LDAH (lipid droplet associated hydrolase)
- LDLR (low density lipoprotein receptor)
- LDLRAP1 (low density lipoprotein receptor adaptor protein 1)
- LIMA1 (LIM domain and actin binding 1)
- LIPC (lipase C, hepatic type)
- LIPG (lipase G, endothelial type)
- LPL (lipoprotein lipase)
- LRP5 (LDL receptor related protein 5)
- MALL (mal, T cell differentiation protein like)
- MED13 (mediator complex subunit 13)
- MINAR2 (membrane integral NOTCH2 associated receptor 2)
- MIR128-1 (microRNA 128-1)
- MIR132 (microRNA 132)
- MIR144 (microRNA 144)
- MIR148A (microRNA 148a)
- MIR182 (microRNA 182)
- MIR185 (microRNA 185)
- MIR19B1 (microRNA 19b-1)
- MIR208A (microRNA 208a)
- MIR27B (microRNA 27b)
- MIR302A (microRNA 302a)
- MIR30C1 (microRNA 30c-1)
- MIR33B (microRNA 33b)
- MIR34A (microRNA 34a)
- MIR590 (microRNA 590)
- MTTP (microsomal triglyceride transfer protein)
- MYLIP (myosin regulatory light chain interacting protein)
- NEGR1 (neuronal growth regulator 1)
- NFE2L1 (NFE2 like bZIP transcription factor 1)
- NPC1 (NPC intracellular cholesterol transporter 1)
- NPC1L1 (NPC1 like intracellular cholesterol transporter 1)
- NPC2 (NPC intracellular cholesterol transporter 2)
- NR1D1 (nuclear receptor subfamily 1 group D member 1)
- NR1H2 (nuclear receptor subfamily 1 group H member 2)
- NR1H4 (nuclear receptor subfamily 1 group H member 4)
- OSBPL1A (oxysterol binding protein like 1A)
- PCSK5 (proprotein convertase subtilisin/kexin type 5)
- PCSK9 (proprotein convertase subtilisin/kexin type 9)
- PLA2G10 (phospholipase A2 group X)
- PLA2G12B (phospholipase A2 group XIIB)
- PLPP6 (phospholipid phosphatase 6)
- PNLIP (pancreatic lipase)
- PNLIPRP1 (pancreatic lipase related protein 1)
- PNLIPRP2 (pancreatic lipase related protein 2 (gene/pseudogene))
- PNLIPRP3 (pancreatic lipase related protein 3)
- RAB7A (RAB7A, member RAS oncogene family)
- RALY (RALY heterogeneous nuclear ribonucleoprotein)
- RILP (Rab interacting lysosomal protein)
- RORA (RAR related orphan receptor A)
- SCARB1 (scavenger receptor class B member 1)
- SIRT1 (sirtuin 1)
- SOAT1 (sterol O-acyltransferase 1)
- SOAT2 (sterol O-acyltransferase 2)
- TMEM97 (transmembrane protein 97)
- TSKU (tsukushi, small leucine rich proteoglycan)
- TSPO (translocator protein)
- TTC39B (tetratricopeptide repeat domain 39B)
- VAPA (VAMP associated protein A)
